epithelial cell development (GO:0002064)
Rattus norvegicus, miEAA, GO Annotations indirect mature

microRNAs (1):
- rno-miR-9a-5p
